# PLAG1 (PLAG1 zinc finger) (part 2 of 2)

Organism: Homo sapiens
Source: GTRD 20.06
Method: at least one ChIP-seq meta-cluster of the factor in the promoter, -1000 to +100 bp from the transcription start site

Bound genes, continued:
ST7L, CREB5, UBE3D, MICAL2, SCAMP3, SOX8, HDAC1, ENSG00000219159, CRY2, ZNF544, SLC26A2, DROSHA, KCNK5, ENSG00000280233, STARD10, MEGF6, DOLPP1, SORBS3, NAIF1, GTF2F1, THUMPD3-AS1, NPM3, MXRA8, ENSG00000267166, TMEM141,
LZIC, ENSG00000268790, MAP3K12, NXT1, MRPL14, MCM8, CELSR3, ZNF202, MAPK3, KCNH6, MIR6165, ZNF512, RPL23AP5, ST6GALNAC3, NFIB, RNASEK, ENSG00000226419, AC133919.2, CLDN4, VPS16, ZNF57, TOGARAM1, PFKFB3-AS1, CAPNS1, AC104534.1,
ALG1, CENPC, CLCN5, LPCAT4, BEGAIN, PGP, APH1A, MEX3D, VPS53, RND2, LOC105369329, DGKQ, TSPAN3, TRIM45, NCOA4, NDST1, PIK3IP1, CREBRF, AC090527.3, ARSA, MTRFR, UBQLN4, RASGEF1B, ENSG00000235035, FGF11,
RABGGTB, VPS18, SLC39A8, FAAP20, ZSCAN5A, CLN5, TRIB3, HECTD3, AC008655.2, OBSL1, UBE2R2, DNAAF19, ENSG00000224418, STK24, NUTF2, VAC14, ZYX, ITPR1-DT, SPTAN1, CRYBG2, MIEF2, UNKL-AS1, KLRG1, STX6, BRD2,
NUP188, LPCAT1, HBZ, AC000035.1, CAST, GLT8D2, KLHL22, AC116351.2, SULT6B1, INPPL1, PRDX5, RCE1, ENSG00000279988, UNC79, DNAJB5-DT, MCM3AP, UPF3A, CBFA2T3, KHSRP, CD46, EPCAM, RPP38, ATG5, RFX5-AS1, PTPRS,
NETO2, PTPRU, KAT6A, HOXC10, SETD1A, AC114812.2, NPPB, PAIP1, ENSG00000279491, NPAS1, RNU6-92P, SMIM1, CEACAM1, IGSF9, M6PR, IFI30, FAM86GP, LASP1, HNRNPH2, WDR82, SHLD2P1, CTDSP2, STK26, VPS28, IGFBP6,
ZFAS1, RAB3GAP2, ENSG00000266288, ENSG00000261514, SLC22A5, EXOC7, MAU2, SFXN2, SNORD42B, EXTL2, ENSG00000262304, CDC25B, SAP30-DT, ENSG00000235354, ARL6IP4, LST1, SLC27A4, ZNF746, LRWD1, ENSG00000255835, NKAIN4, GNS, RPL36AL, ARHGAP21, PLEKHG2,
MIOS, SDCBP, APTR, PTCD1, RNF146, TSR3, CISD1, HCFC1R1, ELK1, SH2B1, AC007950.1, NEK2-DT, SLC25A13, DMWD, GET3, DNAJC16, SNRPF, DOK1, BIRC7, NARS2, ATF4, MACIR, TNKS2-DT, ZNF32, EIF4A2,
PLA2G15, LOC124904802, PRSS21, PGM1, DERL3, AC087276.2, C15orf61, ZNF672, AP001432.1, GAREM2, NLGN1, EIF4A1, SSNA1, MAP2K2, DCLRE1A, HPS1, AP001625.2, SLK, HSP90AA1, ENSG00000254333, TCIRG1, AC110285.6, ENSG00000250938, CNPPD1, FAM76A,
HOXC4, SMAD3, ACP1, Z95114.4, DNAI2, SCNN1B, PAFAH2, UBN1, AC128709.1, TTLL9, AL513320.1, FPGS, ZNF565, DUSP13B, EIF5, ASB13, GUSB, MAP3K11, ZSWIM7, RNY1P14, UBFD1, AC106028.2, RCAN1, CREB3L1, PGM2,
LMNB1-DT, CLIC1, ENSG00000229947, FN1, MED28-DT, ZNF800, ABCC8, ATP2B4, NDC1, CHMP4B, TMEM14B-DT, ENSG00000244627, ENSG00000256950, FAM86KP, ELOVL6, PNPLA6, PIAS2, MOSPD3, ENSG00000272752, GLUD1, NDUFV3, SUSD6, HSPBAP1, NCR3LG1, PNPO,
ENSG00000163602, PPP2CA, RPP38-DT, SLC17A7, HSPA1A, MIR202HG, LINC01134, FDX2, AC015871.4, DUSP7, ENSG00000276528, AC078846.1, PPP6R2, PBLD, ADAM10, ADAMTS10, SSRP1, CLPTM1, LSM14B, IRF3, THEM4, RCHY1, NMT1, DHODH, RAPGEF1,
ASXL1, UBE2Q1, CRACD, TNFRSF25, PM20D2, FAM216A, BCCIP, ENSG00000244559, SERBP1, MIR199B, QDPR, SFT2D1, ENSG00000275733, MICU1, TP53BP2, IDH3A, PDIA5, MAD2L1BP, LIFR-AS1, KLF2-DT, USP14, RASSF5, AF111167.1, ZNF513, NDE1,
SF3A2, RPS12, STX5-DT, ENSG00000215878, SPATA13, SECISBP2, MRPL45, STAT1, TMEM263, MIR574, TBC1D30, NUDT12, OSER1, ZBED6, SH3TC1, FADS2, CREBZF, EZR, RAD52, LMLN, OSGEPL1-AS1, KIF14, HEXA-AS1, NIPBL, PUM2,
ANXA7, FAM78A, ATP5MF, DEF8, IGF2BP2, PGAP4, EPB41L1, SEPTIN5, DPY19L4, C9orf43, UBA1, CAD, LINC02851, AMZ2P1, GGN, UBTF, TNK2, DPH5, CD82, CGN, NRL, ATP7A, NAA38, MAF1, STX5,
GTPBP6, RRS1-DT, DHCR24, ARMCX4, NOP56, HYPK, LUC7L3, PALB2, AL138995.1, SPRED3, EIF3L, TSNARE1, BCKDHA, XRRA1, HLF, RNU6-993P, LINC00690, WNT2B, ZNF250, EARS2, PDE6D, ENSG00000228043, SLC9A8, CUL4B, ENSG00000248503,
NISCH, TSPAN14, H3Y1, MIDN, CLN8-AS1, RNASEH1, DNAAF10, AL050403.2, ENSG00000240429, AL356740.2, LINC02593, NF2, RNA5SP404, DYNC1LI2, ANGPTL2, MIR4767, TSC22D2, HAGH, RMP64, PFDN4, CRIP2, HMBS, VPS41, ENSG00000278050, DIAPH1,
LURAP1, TIPE1, ZFX-AS1, TMUB1, MYH16, MVD, TDH, OSGIN1, DOLK, HDGFL2, CHCT1, CEP63, COXFA4, FBXL2, GNAS, ENSG00000249898, PCOLCE, IKZF4, MSI1, ENSG00000269303, ENSG00000267486, MIB1, LINC02361, ZG16B, VAT1,
GDF5, CLYBL, HDAC4-AS1, OLFM2, MNX1, IDUA, ZNF598, PDK1, EIF5A, SLC25A10, HOXC13, BUB3, PRPF39-DT, FASTK, TMEM135, ZNF207, PACSIN3, PPP1R12C, LOC122526780, MRPS18C, SCART1, C1orf53, MTFP1, ENSG00000277108, ZNF767P,
HDHD3, FAM111A, AP005273.1, NANOS1, TTC33, KIF15, TULP3, MPG, C5AR2, TMEM147, SUSD1, DENND3, SET, ARPC4, SPTLC2, GALK2, CABLES2, HSPA8, ENC1, AGPAT1, TRIM41, HYMAI, GDF1, SSH1, TRMT2A,
AC010487.3, RTRAF, HDAC4, SMARCAD1-DT, ATP6V0C, AL049747.1, TM7SF3, TMEM53, SFT2D2, RABL6, ZNHIT6, CUL4A, GGA2, PRDX4, MFF-DT, CNDP2, PRDM16, TMEM116, STYXL1, FSCN1, PPHLN1, CCDC8, GDAP1, F2RL3, TMED1,
LOC124904686, TCP10L, ENSG00000260281, AL031056.1, NDFIP2-AS1, MIR4726, DLX2, PEX5, ENSG00000148362, TSEN34, RNASEH1-DT, C12orf43, MIR181A2HG, TTC19, RMP24, OGFOD3, CCDC88A, C8orf76, PLOD1, CITED2, MFSD1, TMEM69, PLK3, ATP6V1E1, BMP6,
EPC2, RPL7L1, ACSF2, ZBTB18, PATZ1, SEC22C, KLF15, LRP2BP, PRICKLE3, COG2, RPUSD1, INTU, TSR2, RBM15B, SNRNP48, RPL36, GRIK4, FAM89A, GABBR1, CACNA1B, ENSG00000215177, CCDC187, ANO7, ANKRD27, YBX3,
ORAI3, RNF185, DGKZ, ATP6V0D1-DT, POLR2I, MLEC, POC1A, SRP54, HLA-E, LINC01143, ENSG00000254067, CLK2, CDC42SE1, BYSL, EIF4H, RNF144A, ZNF485, GMFB, NRAV, RELN, RING1, AP003555.2, DNM1L, ENSG00000273654, HECTD1,
ENSG00000225098, UTP4, MTFR1L, INO80E, ENSG00000255507, ENSG00000283162, HMOX2, RASA4, UBIAD1, LIPT1, TRPM7, SACK1G, NFIL3, SH3BP1, ATXN3, TP53INP2, COG5, UBA52, TPPP, NXT2, SSR1, UQCC6, APC, NABP1, ZNF84-DT,
AC021818.1, USP27X-DT, PFN4, CAMKK1, JARID2-AS1, ENSG00000226314, DENND5B, BROX, ZNF213-AS1, THUMPD3, TBC1D16, DYNLRB2, ENSG00000233304, RHNO1, AC003982.1, MIR4519, SLC35F6, APTX, ZC3H7A, EIF4E2, PCBP1-AS1, GMPPA, ENSG00000233038, MIR210, SMARCD2,
TMEM108, ENSG00000236200, ENSG00000233058, BCAM, GBA1, RFESD, RC3H1-DT, VIPR1, ZNF44, KRT36, SERAC1, LRPPRC, STK25, FOLR1-AS1, MCM9, AL022313.2, OIP5-AS1, GOPC, Z99774.1, SRP9, PIM2, ENSG00000063587, SPTBN4, EVI5L, TTC39A,
LBR, ATP6V1B2, SOST, CERS4, HNRNPF, MHENCR, ZDHHC17, SLC25A6, MAN1B1, LARP4B, SLC49A4, MLF1, UBXN10, TSN, CYC1, LONRF3, FAM8A1, PASK, ENSG00000214347, ADARB2-AS1, HCG20, LINC03146, SFMBT2, GATA2, AC007881.3,
ARRB2, BMF, WDR47, MTG1, PLEKHA4, ENSG00000278200, EEF1A1, EFCAB12, ENSG00000263293, SLC37A3, OPN3, SLC9D1, KRABD3, ERCC6L, CPD, ANKRD17, YTHDF2, SMTN, GGT1, ENSG00000250129, CFLAR, AC134682.1, MARS2, GRK1, ZNF821,
LOC124904863, TMEM102, AC243829.1, POLR3C, ENSG00000269761, ARF4, LOC100130357, MIR301B, DCTPP1, ARHGEF3, SEMA4B, FAH, DRC8, GALNS, ZNF212, CENPP, LAPTM4A, AC010735.2, MON1A, CCDC127, ENSG00000269961, AC005082.1, DVL1, SLC25A31, TSC2,
IFNAR1, GYS1, AC112220.2, BZW2, SMIM13, HCFC2, LRRC58, ENSG00000260657, BCAP31, POLR2F-AS1, TOR3A, ENSG00000231294, USP2-AS1, CNEP1R1, ZNF407, EIF4EBP3, AC008154.1, RAB11FIP5, ENSG00000267140, BPTF, LINC01089, CCDC134, VTI1A, USP51, SOX10,
SLC9A2, ENSG00000255136, LOC105372295, PANK2, UROS, SMARCE1, CEP192, TCEANC, MRPL40, AKAP10, CBX8, KLHL24, ZNF33B, HIPK1-AS1, LINC02324, NIT1, KLHL21, ADPRM, NOL8, SNORA24, SMG1, NTPCR, TRIO, WDR36, C5orf24,
ELF4, TAF1, LOC105369167, ENSG00000156273, ERMAP, AL031600.3, ABHD14B, AC073046.1, PABPC1, USP5, SLC2A8, TAF4, POGZ, QSOX2, AC011498.2, GSE1, C9orf85, CR1L, AC127496.5, ACAP2, ATP6V0D1, MAP4K1, ATP6V1C1, ENO2, STAT6,
SNHG8, RN7SL633P, FOS, ZDHHC18, ISG20, ATPSCKMT, SNORD12C, PPP2R5B, BAZ1B, ENSG00000235214, RSAD1, PNMA3, C2orf76, PDP1, FAM168B, AC026191.1, SLC12A5, STRBP, UTP15, GTF2H5, VSIG10, PIGP, FBL, SMNDC1, AP003068.3,
TSGA10, GOLGA1, ALDH4A1, MRPS34, NECAB3, ZDHHC7, ENSG00000213888, ANO9, PTCH1, EN2, VPS26A, LTBP4, MTX2, RIN1, DNAJB9, TGIF2-RAB5IF, FASN, ARHGAP28, ENSG00000268750, MIGA2, MRPL51, RAB32, RPL7A, NPL, MED22,
ANKRD9, HSPBP1, CSAG1, ATP2B1-AS1, COA7, STT3A-AS1, CEP95, MIR378A, SLC25A24, TCERG1, STAG3, SACK1A, MILIP, AC142472.1, NCDN, RPLP0, PSMB10, WDFY1, GZF1, SLC1A6, CCT6A, PELI2, PDIK1L, RPL18A, FN3K,
PALD1, SNX25, LINC02052, ENSG00000267598, ENSG00000231643, FAM131B-AS2, AL109945.1, AC079313.2, ENSG00000237753, ENSG00000267059, SMIM12, DCAF5, PDCD2L, RAPGEF2, SERPINB9, SNHG31, TRIM11, WDR53, ENSG00000224086, TGOLN2, CLCN2, EFCAB10, TMEM11, NUDT9, DEUP1,
ZNF7, HERC3, ENSG00000218261, CABP1, CBLN3, AGXT2, ZFPM1-AS1, NUAK2, TTC36-AS1, GPX4, MFSD11, AC007993.2, CBX5, CNIH3, PDHX, ATXN2-AS, PDIA4, FOXRED1, ENSG00000261811, AIMP1, Y_RNA, NOL4L, ENSG00000258072, MAFA, KLHL5,
CNTN2, VPS11, ENSG00000280890, ENSG00000258790, PRDX6, SAG, RANBP3-DT, ENSG00000251537, SOHLH1, ENSG00000277583, IFT88, ZBTB24, ENSG00000225727, CISD2, ATP5PB, ZNF436, FER1L4, PTP4A3, KCNJ4, TIGAR, C8orf58, AL049651.2, OPRL1, TAL1, NR4A1,
ZNF799, FAHD1, COLGALT1, ATP5ME, TAF12, CDV3, ENSG00000279901, ENSG00000279691, UBE2D3, PIGB, ATIC, AC003101.2, PTPDC1, CALM3, ZNF581, FOXD3, ATP6V1H, NR2C1, AC100791.1, UBAC1, RETREG2, USP24, CTIF, SLC30A7, TBC1D5,
INPP5B, AIF1, STAT5A, AP1M1, ATP5PF, ENSG00000223398, CCNT1, EFCAB13, RMDN3, ENSG00000257953, AP003419.3, ENSG00000236380, RPRD1B, RAB11A, NFKB1, CORO1A, PANK3, TATDN1, AP5S1, CSGALNACT2-DT, FMR1, CYB5R4, PFKP, AL157400.5, ENSG00000225205,
KANSL3, ZKSCAN4, CCDC191, PRORP, HYAL2, SSH3, TMEM39A, CTCF, PIH1D1, ADCY7, ENSG00000253290, CXXC1, EGR1, ARHGAP40, CHIC1, ENSG00000283515, STRN, VPS29, IGDCC4, HABP4, MAMDC4, SERF2, AGA, CTBP1, GH2,
ENSG00000277288, ANAPC7, GTF3A, PPP5D1P, AFG1L, UNG, POLR2H, RMND1, SPPL3, CNNM2, SURF6, SRRT, MANBA, ENSG00000228350, MSH5, AC008622.2, GSEC, LYPLAL1-DT, BARHL1, RANBP3, TLE4, FENDRR, ESR2, BMP1, OTUD5,
PEX7, WDR19, SZRD1, GSPT1, RHOBTB3, UQCR11, RPL7P3, TUT4, RNF157, P2RX1, CELF1, RNF38, USP28, EN2-DT, SELENOS, IGF1R, ENSG00000251003, CLPB, USP15, SCML2, TAF4B, MIIP, TESK2, SETD9, ENSG00000239783,
PTPRH, ZMYM3, UGP2, FAM135A-AS1, ZDHHC6, RTN4R, HSP90AB1, EIF3K, AKAP1-DT, RUSC1-AS1, GK, GMNN, LOC112268176, UBE2A, SLC60A2, NRBF2, YTHDF1, IFT38, AMPD3, PLIN2, RAP2B, MORC2, LRRC71, H3-3B, LRRC37A3,
SLC35D4, USP39, ISG15, ENSG00000235072, ALG1L10P, AIRIM, PURG, DMGDH, ARID1B, PKN1, EEF2K, DTWD2, AC011498.1, AC009163.7, MSL1, AAMP, KAT2B, DIP2B, CFAP97, DIS3L, AP1G1, UTS2B, SIRT1, CREB3L4, GNAZ,
DNAL4, EEF1E1, ENSG00000242675, ZMAT3, EIF3F, KBTBD8, KYAT1, CHMP4A, FAM24B, ENSG00000224732, PAEPP1, WDR48, FKBP15, EXOC1, KNDC1, LAMTOR4, PPP4R3A, ENSG00000261420, KCNH2, HEXA, SYNRG, RPS16, ODC1, JAKMIP1-DT, TPTEP1,
MANEA-DT, SEC23IP, SNORD45C, AHI1-DT, TBP, ZNF84, MYBL2, SLEAR, YBX2, ARHGEF25, GALNT11, ENSG00000266929, NBN, RNASEH2B, AC026401.2, ZMYM5, KIAA0586, DGAT1, NOL9, TBKBP1, ENSG00000235058, PURA, MESP2, GK5, TNPO2,
SNORA13, DUSP23, H2BC17, CHAMP1, SMG9, PHF13, THAP5, FAR1, CHIC2, BTBD19, DCTD, LINC01404, SAMD11, ZNF692, ENSG00000279455, IFT140, DBP, KCMF1, SLC19A1, CPEB2, ZNF263, TLE5, KIAA1328, TMEM87B, EPM2A-DT,
BCAT1, TNRC18, ENSG00000254732, AKR7A2, ZBTB40, PAQR9, PCYT2, RNF103-CHMP3, PECR, THRA, U2SURP, BCAS3, FBXL6, TYW3, MAP4K2, RBM18, ENSG00000250770, ENPP1, GLB1, TPM2, GBX2, ZBTB48, FHIP2A, PPIL4, PLA2G6,
FKBP2, BCL2L1, CPEB1, CCNE2, OCEL1, ENSG00000280351, YWHAZ, ENSG00000267334, ZBTB38, MRPL3, FAM90A1, EDEM1, RSPRY1, MXD3, TMEM14B, COLEC11, LAMTOR5-AS1, RACGAP1, LINC02022, RHOF, STK32C, COA3, MYL12A, GOLPH3, DANCR,
SLC22A23, VPS35L, SNHG11, MITD1, MTMR10, FTL, ZNF460-AS1, CFAP210, HAPSTR1, TFR2, COX6CP7, EVL, CLBA1, SPCS3, UBE2Z, SCARB2, L2HGDH, PHKG2, MTM1, ARHGEF17, ENSG00000280117, PLEKHA6, ENSG00000203497, LMNB1, DNAJB6,
ENSG00000272896, LTBP3, MTHFR, VARS1, TERF2, HIPK3, SRSF5, TOLLIP-DT, FUBP3, TCF3, ITPKA, KLHDC2, EHBP1L1, MYO1B, POLR1G, SLC25A12, ZNF496, ENSG00000280035, PPP1R3D, ZBTB22, HIRA, RNU6-817P, ENSG00000228015, ZNF839, RASAL1,
EIF1, SCYL2, SPPL2A, ENSG00000271741, BKGD, GIT2, LATS1, ARFGAP1, GRHPR, GLIS1, DNAAF3, SH3GL1, ZNF296, COMMD3-BMI1, ENSG00000257052, AC073508.3, EFEMP2, CHAC1, SARM1, DEPDC7, MTMR8, NEDD4L, STT3B, ZBTB45, VSIR,
LSP1, TMBIM6, PDXK, ANKRD17-DT, CROCC, SEZ6L2, SNAI1, MYO18A, ENSG00000231154, GRB10, MAP7D1, USP27X, ZBTB2, CUL7, ENSG00000262879, GPR176, MNT, ENSG00000272145, AUNIP, FBXL5, CEMP1, KATNB1, ENOPH1, C1RL, MLLT10,
LINC00629, LINC02642, SRRM2, AC079305.3, CKS2, APBB3, PLK1, PATL1, CCDC126, TSC22D1, UBXN8, ETNK2, ITGB1-DT, HMGN4, ITGB1BP1, SLC35E1, CDK6, LINC02572, DCTN2, AC115618.1, ENSG00000274322, RELB, TENT5C, ENSG00000223782, AC116021.1,
FASTKD3, LY6S-AS1, GCN1, CTXN1, LINC03014, TCTA, FBRSL1, NLN, GTF3C4, IFT81, ENSG00000264404, ITGB1, QKI, IL34, RGS19, NGLY1, CCDC106, INKA2-AS1, ATP6V1A, DNAI7, ENSG00000230955, SNX27, MIR3188, FIS1, ENSG00000279048,
ENSG00000260007, GART, TSSK3, PPM1E, ZSCAN12, HIRIP3, CTSD, GET4, ARHGAP25, GRAMD4, ARHGEF11, DPP8, NDUFV1, IMP4, SH2D5, AC004637.1, MRPL24, ACAP1, SPG11, DNAJA1, LINC02980, DLX1, KIF2A, WIF1, GAS2L3,
PPAN, RIPOR1, MSANTD4, DNLZ, RPS28, NAA50, SH3BP5L, ZSCAN5A-AS1, AC008572.1, NPY1R, ITPR1, TP73-AS2, MRPS30, ZNF93, ODAD1, ATF1, MPC2, KCNB1, HOXD9, BRCA2, PSME3, USP42, SMIM7, HERPUD1, PDXDC1,
CTTN, TP53INP1, EIF3H, TLCD3A, C14orf93, UPF1, CHKB-CPT1B, RAI1, CYSTM1, H2BC26, KDM2B, SLC11A2, CISH, ENSG00000278862, PER3, TMEM145, SLC27A1, MLST8, RPS29, ST3GAL5, TRAF3IP3, ENSG00000283253, PDE2A-AS1, TREML2, MIR4487,
MCCC2, ANAPC1, CCDC125, AC084018.2, ENSG00000256906, PLCD1, TERLR1, NUDCD3, AC009093.2, TGM5, NAGPA, WAS, MAD2L2, SPART-AS1, CR1, TCP11L1, ENSG00000249846, ARID1A, ENSG00000149557, EHMT2, GRIN1, TRMT6, PIGX, ENSG00000236617, MIR193BHG,
PPP1R9A, PPOX, ATXN1L, PRCD, ITGB4, SYDE2, ATP6AP2, AC068580.1, ENSG00000218772, URB2, LRRC14B, SDHC, BCL7A, ADCY9, PYGO1, ENSG00000266969, TMED10, SLC16A6, CABIN1, ENSG00000257488, SLC66A1, ENSG00000255992, RAB30, ENSG00000248092, CBLN1,
DHDDS, ENSG00000264772, CCDC102A, ZNF324, PIP4K2B, HOOK3, AL023803.3, MIR4739, WASHC2FP, CDC37, BICD1, NUTM2B-AS1, ENSG00000273270, SCTR-AS1, PHETA1, MARF1, CEBPA-DT, COX20, LOC392787, NT5DC2, RPL14, RLIG1, U2AF2, AKR1A1, E2F5,
AF067845.5, MRPL55, TARBP2, ENSG00000272894, STX17, SHPK, FOXK1, PGCKA1, GRHL2-DT, TBK1, ZMYM6, CBLL1, MMS19, LINC01003, JUND, EGLN3, ENSG00000184414, PSMD6, H3C12, BECN1, MAPKAPK3, LINC01234, WDR75, RNF115, ENSG00000275515,
CTU2, MADD, CCDC6, SCO1, MEGF9, ADAMTS4, COX5A, GSG1L, RRS1, MPV17, SSR4P1, DUSP3, PGM5P2, SCYL1, OTUD7B, RCC1, AC004875.1, ENSG00000280186, ENSG00000259799, AP3B2, ENSG00000280046, ZNF696, LOC101929270, WDR26, SEPTIN3,
LBX2, MYSM1, TMEM131, VPS37B, LINC01815, TCF25, ELFN1-AS1, MET, EYA2, ST3GAL4, TMEM114, HSPA12B, GPSM1, CEP104, SYMPK, SNHG29, EMC2, PTPN23, DET1, IQCF5, IP6K1, ENSG00000265257, AC117394.2, MIR3196, SPAST,
HNRNPA2B1, TSC1, LINC02139, TIGD6, PPFIA3, LINC02985, MAPK6, HPS5, UCP3, GEMIN8, HSDL1, ANKRD12, MRPS33, HSPA9, EMC9, RBM15, SAMM50, CD63, TXN, CDK4, ALKBH2, PPP1R14D, ENSG00000250692, TACO1, SAPCD2,
COA4, NRAS, IPMK, SLC25A37, ENSG00000267905, WNT10B, AC009133.2, CPEB4, TRAPPC9, GPR35, AFF4-DT, DOCK11, LINC01558, SMAD2, SREK1, SEPHS1P6, ZNF322, ST6GALNAC2, HMGN1, HEY2, ENSG00000226160, KLHL42, ENSG00000283299, ENSG00000235669, LGALS3,
LDAH, HIBADH, CHCHD2P1, BATF, GPRASP3, MIR378D2HG, POLE4, AL080276.2, AC124861.1, BSG, ZBTB35, TMEM258, DCAF15, PINK1, GATB, MIR4522, LRRC27, STON2, AL031848.2, ARRDC3, DNALI1, ATG3, C14orf132, USP9X, MIR5787,
MDH2, SYPL2, IQSEC1, TEX264, CDK1, ENSG00000261832, NRM, COMMD9, MCM7, BMP4, ARHGDIA, FCMR, MED15, TMEM38A, ENSG00000237601, CTBP2, MMRN2, CIZ1, AKAP1, SPOPL, PGRMC2, MIR6815, STAR, LRIG3, ABHD8,
SRD5A1, SVBP, MAP3K9-DT, OSM, NFIA, FRAS1, OBP2A, RMC1, MCM4, SLC25A25, PPP1R21, GMDS-DT, IKBKB, ENSG00000260806, ENSG00000227946, PNISR, DPF1, RNU6-1, SENP2, FUBP1, MORF4L2, SMARCC2, TSLIG1, RAB3IL1, TMEM167A,
HSPH1, AC023509.3, KAZALD1-DT, TCP1, ENSG00000283117, TBC1D9B, SURF1, BANF1, HGH1, IMMP2L, LOC101929073, HBG1, ENOX2, HOTAIRM1, EMP2, UBE2B, MRPL30, ZNF587B, SLC6A8, ARHGAP22, MYRIP, SETD5, IL5RA, XYLB, CMTM7,
ABCA5, MINDY4, CCNB1, GSTM2, KDM4B, CPEB1-AS1, LINC02418, ABCC4, KDF1, AC034206.1, POFUT3, PLEKHJ1, CECR2, TJP3, BEX4, NCAPD2, HEATR1, INKA2, CCDC88C-DT, SLC2A13, ZFAND6, HINT1, KIF13A, NUTM1, LDHB,
RIMOC1, SNX30-DT, LINC00652, BOD1, PRMT1, THNSL2, PHF7, VASP, CPNE2, AC092720.1, ZNF19, SLC25A51, ENSG00000271013, CASTOR3P, ANKRD42, TOM1, BGN, ENSG00000263212, PARAIL, RRAGC-DT, MAP1B, SLC8B1, PHC3, CIAO3, TCEAL1,
NFRKB, PPIH, ZNF341-AS1, ENSG00000264070, MTX1, KREMEN2, WFIKKN1, ELF2, TBC1D24, PLA2G12A, HACL2, DDX55, FOXA3, EPHB6, ABCG2, ALG1L9P, HDHD5, QTMAN, Z93241.1, ZNFX1, LOC124904917, AC087521.1, RASA4B, KEL, FBXL14,
PSMD13, CHST10, RBM3, DLX2-DT, L3HYPDH, HLA-DMA, LOC124907725, ATP5MC1, OAF, CDK5RAP3, HES6, PPIA, OBSCN, RAB35-AS1, TNS2, HNRNPL, RILPL1, SETX, COMMD5, RGS14, SAXO5, ATXN7L1, NDUFB2-AS1, MFF, AC138466.1,
SLCO3A1, ETFRF1, DRC3, IKBKG, SDHD, MIR4656, B3GALT6, TRIM28, IREB2, PABPC4, HTATIP2, ENSG00000270504, RBPJ, ZNF607, ZNF692-DT, POLR3H, GIMAP4, ENSG00000267001, SLC6A9, B4GALT2, GALC, ARMC9, GGPS1, SCRN3, HDAC7,
IRAK4, TOM1L2, UBE2D4, PLEKHF2, ZYG11B, HCG18, CTCFL, CIPC, CYB561, ATOSA, ECHDC2, PNPT1, HOXA1, UBTD1, RPS14, GTF2IP12, DCAF4, EEF1D, MINAR1, DNMT3A, RTTN, NKPD1, FABP5P3, HIF1A, LOC115308161,
MIR5093, MIR4425, ASPSCR1, AAAS, APOLD1, PMS2P4, IBA57-DT, ZFP62, AC138904.3, MIA3, AP4S1, MIR4638, SLC35B2, SATB2, EBI3, SLC20A2, ASAH2B, RORA, TPTE, ZNF514, SNORA50C, HEY2-AS1, TNFRSF21, NDUFV2, CCDC18,
SLC9A1, RCL1, STPG1, RHOQ, WDR62, CD164, SYNGAP1, NCOR2, KANK2, MYO19, SEC61A2, ENSG00000144455, SOCS2, CBX4, STARD7, LRRC36, PCSK4, LLGL2, EMC10, CEROX1, ENSG00000272931, BATF2, RAD51C, XPNPEP3, ENSG00000259424,
AC012615.1, MPP2, GALE, ILF3-DT, GCGR, COPS7B, DHPS, RALGDS, PRKAB1, PNPLA8, PTEN, CHCHD3, FURIN, RTN4, MANF, RLF, TMEM169, ZC3H4, JAG2, ABCC11, COQ7-DT, CAMTA2, B4GALT4, ENSG00000272172, WBP2,
CNTRL, CCDC184, ZBTB44, AL133343.1, CERS2, SFT2D3, CSNK1D, TRIM25, CT66, MIEF1, TMEM30A-DT, GORASP1, SMAD6, NFKBIB, LOC124906892, GPRC5D-AS1, ATP1A1, DNAJB5, AL161785.3, SRPRA, NAGK, SSBP4, MRPL20, FMC1, PSMD10,
ST8SIA6, PGK1, MCMBP, ATP2B2, TADA2A, ENSG00000213204, TIMM13, ATP6V0E2, C19orf47, NME4, CTDNEP1, ZFAT, SPATA4, TAB2, D2HGDH, EPOR, ATP6V0B, PRMT3, PC, MTG2, EHD1, ALDH6A1, ADGRV1, CCNB3, THAP9,
Z97653.1, TEF, HMGN2, ADAMTSL5, JOSD1, AC008443.4, DNAJB4, AC243585.2, ANAPC5, ENSG00000236217, PRELID3A, ZNF775, LOC105370103, LOC100287808, FOXD1, CAV1, ENSG00000240063, LSM6, GOLGA2, RGL1, NOTCH1, TTBK2, H3C9P, PITPNC1, IMP3,
DALRD3, INTS15, GPATCH2L, C8orf74, TMEM232, RPL22, DLG1, ENSG00000272269, NLE1, VTN, SPIRE1, CYP26A1, AL583859.1, NIBAN3, ANKRD28, SLC16A13, LINC02125, COX19, STK3, ATOH8, ENSG00000249844, RNA5SP85, AC008686.1, FBXO41, SRSF3,
POP1, MGC16275, CENPF, GRN, ENSG00000234350, NUDT14, JSRP1, GARIN5A, SLC31A1, TOMM20, PLEC, PHF5A, BBIP1, C10orf95-AS1, ENSG00000267314, ZNF391, NINJ2-AS1, ACTL8, COQ8B, MELK, CMIP, ENSG00000226964, NDUFAF5, PDGFB, ANKMY1,
PELI3, ZNF436-AS1, MIR548AW, XPO1, RMI2, LTO1, GTF2I, CD6, TPRN, RBL1, ALDH3B1, LOC124907890, ADAMTS7, C10orf53, MATK, LINC02897, CDNF, HRH3, TFB1M, GUF1, MROH6, SNX22, STUB1, ENTPD7, NABP2,
IL18R1, ZNF862, ENSG00000260219, AC136475.7, LINC01260, IFTAP, SMIM26, ASF1B, SLC25A38, MINDY2-DT, AC004803.1, KDM2A, FGFRL1, TMPO-AS1, CALD1, MPP1, FCSK, ENSG00000267750, ENSG00000255513, LINC02583, GPSM2, ZNF785, RNF139-DT, UBE2O, CAPN7,
MBOAT2, ZNF146, THAP9-AS1, SLC9B1, SLC33A2, PKN2, RTN2, TNS1, CENPN, SMCHD1, HSP90B1, ZC3H18, CLDN14-AS1, WASHC2C, NOTCH3, ADIPOR2, LETMD1, GSTK1, LOC124902629, ENSG00000253395, SNHG28, CHTF8, PROSER2-AS1, ZNF460, FAM187A,
TBC1D13, WDFY3-AS2, GFAP, SLC12A7, TUBA1B, AC005696.1, MIR760, ELP5, NORAD, PLA2G4C, ENSG00000256209, DNPH1, TBC1D2, USP2, AP000547.3, ENSG00000238164, CFAP97D2, LZTS2, ENSG00000278144, EPC1, SHMT2, ZNF280D, OGFR, PHOSPHO2, THUMPD2,
BARD1, HAGLR, ZNF253, WAC, HMGN3, FBXW8, SF3B1, WDR11-DT, ACAA1, ACADSB, SIRT6, CERS1, NARF-AS2, NAP1L4, NEURL2, MAST2, Z82244.2, ACP5, MAFG-AS1, HEMK2, SLC35H1, ZNF367, KHNYN, EPB41L4B, PHF20,
VARS2, APEX1, ASPNAT, ENSG00000276141, ZNF311, HK2, CCDC9, ACTN1-DT, IL21R, ABCB8, MAPK12, C4orf36, GARNL3, SBNO2, ENSG00000272663, AC008641.1, LRRC8D, GRIFIN, SUMF2, MIR1915, FAM21EP, FDXR, RAD17, LINGO1, MRPL41,
PGAP6, DNPEP-AS1, PNMT, NAPRT, DHX58, FLJ38576, PAK1, PLBD2, DMKN, MCRIP2, ACHE, SYNGR4, KCTD19, LINC01606, ENSG00000253120, PES1, FBXO27, SELENOH, EPM2A, SH3BGR, SLC22A31, EXOSC5, ZNF710, AC022509.3, AP4M1,
RN7SL774P, LINC00661, ENSG00000243479, ZZZ3, ENSG00000255198, BCRP7, EXTL3, HSPA1L, LMTK2, DUS3L, LINC00620, RCSD1, ERVFRD-1, CARM1, AC093503.1, CHERP, AL391262.1, SUGP2, ACSL3, BAIAP2L1, LOC124902769, FABP9, CCDC154, FAM169BP, AURKAIP1,
SUCLG2-DT, HACD3, FOSL1, RAB27A, LONRF1, SLC39A3, LINC01460, NHEJ1, MPHOSPH9, TRAF5, DUSP8, WASHC4, MSN, CCNI, GTF3C1, MIRLET7IHG, ENSG00000259461, BCAR1, RAB7A, UFD1, ARHGEF16, GRK4, HNRNPDL, FTCD, UBALD2,
WBP2NL, NOC3L, NAP1L1, PLCG1, ELL, EGLN2, OSGEPL1, C19orf25, AL023806.1, ZFYVE26, KLF13, SLC38A2, NMNAT3, COPS7A, NEMP1, GPALPP1, GLUL, ENSG00000237517, N4BP2, RANBP1, SMG1P3, LOC105369728, HSD17B14, AL645941.1, SFXN4,
ENSG00000267858, TTLL4, GTPBP3, BTNL9, EGR2, AC005786.2, RNVU1-4, ZNF816, TRMT11, ZFX, CENPA, RARA, ST13, KICS2, PANK4, ZNF292, RUSC1, EFTUD2, CRTC3, MICOS10-DT, SNORA78, SSBP2, FBXL16, RIDA, CLK4,
BRI3BP, SP6, SIK3, ACOT7, RNF114, TLCD2, KCNAB1, AC087623.2, GNAT2, SAMTOR, GNAO1-DT, BTNL12P, VIM, DIXDC1, ORAI2, RNU12, NAV2, ANKRD33, CENPU, SETDB1, CCAR1, KIAA0513, NDUFB3, NAA60, SLC35F2,
ENSG00000229970, HOXC9, SLC35A4, JARID2, AC008764.6, ENSG00000260702, MLYCD, PAGE4, ENSG00000258101, ENSG00000228782, YOD1, ENSG00000270177, NRDC, RNF4, RNU2-2, ENSG00000234494, ANKHD1, SUPV3L1, CSH2, ENSG00000215154, KCTD20, SIAH1, KLF16, SPRING1, ENSG00000272969,
EME1, RIPK2, SPNS1, RPL23, HIP1R, RGS7, NDUFB2, APBB1, E2F6, CDC42EP1, TFAP2C, UBL4A, ENSG00000229836, SIRAL1, CRISPLD1, MTOR, ENSG00000196295, HEY1, NCLN, GATD1, KHDRBS3, ENSG00000105889, PLPPR2, NT5DC3, LPIN2,
ASPDH, GIT1, PIK3R3, CLDN15, PNO1, NCKAP1, CADM4, AC007029.1, FGGY, FCHO1, CAMKMT, DRC4, HNRNPUL1, MTA2, HOXC12, CDKL1, ANXA4, PTPN23-DT, MIR26A1, ZC3HAV1, AL139288.1, MIR4716, ARFGEF2, INO80C, RHBDD3,
ST20-MTHFS, SLMAP, LITATS1, ITGAV, CORO1B, LEMD2, GPATCH3, LRPAP1, LIN54, CEP85, TM2D3, TLN2, PPP1R7, AXL, CUX1, SLC7A6, ENSG00000274647, VPS37C, MED28, ENSG00000255439, CSRNP1, NCALD, YJU2B, ENSG00000255921, RAB13,
HEYL, FGR, GFOD2, ABCF1, PFDN5, MSL2, SPAG7, FBXL17, MIR3178, QRICH1, VPS26C, LIN52, ST6GAL1, PYCR2, SOD2, ENSG00000245385, ENSG00000229703, AMIGO1, LOC124904642, PAPOLA, FER, DHX37, RNY3, CEBPB-AS1, LEFTY2,
LHX6, H2AZ2, AATF, RXRB, CFAP157, LRRC37A16P, DEXI, CASP9, VPS9D1, AL451085.1, ENSG00000276991, ZNF22-AS1, AC007220.1, NSUN2, CFAP206, POLR1B, GNG12-AS1, TMEM200B, ZNF792, ENSG00000260493, NUDT1, EIF1B, AC007493.2, ENSG00000198948, RBBP8,
RPL15, PIP4K2C, AL359397.1, UTP20, BATF3, MAGEA12, AC113615.1, DCAF6, LINC00885, AFF4, AKAP2, GRID1, DEPDC1, SSR4, LYSET, JMJD8, UNKL, BTBD7, GUSBP12, ENSG00000255968, RASSF7, EFL1, LACTB2-AS1, HIVEP1, ENSG00000235944,
RNASEK-C17orf49, EIF2D, ZNF195, KLF6, ENSG00000261067, CAPZA2, ARF1, NR6A1, SNX24, RAB40C, DMAC2L, ENSG00000279744, ANKRD29, MTR, TRAM1, NALF1, PPFIBP2, FAM86DP, EBNA1BP2, ARL2, ZCRB1, DDIT3, ALDH1A2, DEAF1, AC017083.1,
SLC39A11, NUP50, QRFP, ENTPD3-AS1, TK2, SPACA6, SUMO2, PRDM15, TDH-AS1, GM2A, ENSG00000276302, HDHD5-AS1, ATP2A1-AS1, STT3A, LRRC56, E2F1, MIR4512, FNDC3A, ALMS1P1, CELSR2, ENSG00000257135, ANKRD37, MYH10, FARSA, AC145207.7,
URAHP, RNA5SP283, KDM7A-DT, ZNF524, ENSG00000266575, PGAM2, UGGT1, USP49, DTD1, AL033528.2, AC073263.2, RNF170, ETS2, LINC02872, ART5, POMGNT2, WDR81, PFKFB3, C19orf53, LOC390251, FOXN4, LCA5L, LRP5L, ENSG00000254887, ZNF445,
HSPB1, BNIP3, C8orf88, PTTG1IP, ACY1, RABGAP1L-DT, RAB30-DT, KIFC1, MIR6790, RDH8, FAM110A, XRN2, LINC01625, TOLLIP, ENSG00000250762, MFHAS1, PCBP3, AC025262.1, BCAR3, RPUSD4, GMDS, KRT17, ZNF497, ENSG00000244300, UBE2Q2,
MIR200B, SCRN1, FAM241B, PKHD1L1, ADNP, AC098850.2, DMXL2, KIFC2, AC005229.4, CANT1, NPTX1, ARL2-SNX15, ZNF529-AS1, SYCN, LAMTOR3, TSPOAP1-AS1, WT1-AS, ENSG00000235494, ZFP69, GRAMD1A, TMEM52, PIPOX, ZBTB25, NPW, SNORA26,
ENSG00000229862, ENSG00000252211, HOXC-AS1, CAPRIN1, PXT1, RPL36A-HNRNPH2, AL596094.1, BCL2L13, ENSG00000229931, CANX, HUS1, ZBTB37, HTR5A, FBXO5, TRMT61A, SLC2A1-DT, PLVAP, ENSG00000278962, NTRK1, CARD19, CDC42SE2, POLR3D, DCUN1D2, MKRN1, PIGW,
IPO11, ENSG00000246877, NDUFV2-AS1, ENSG00000283234, RAB3IP, PACRGL, SCAMP2, WDR89, PRKAG2, ENOSF1, CENPM, ENSG00000245322, SNAP29, ENSG00000261884, FLT4, PDE4C, PPAT, SPG21, GLIPR2, NNT, ZDHHC14, DPAGT1, NELFA, ITGA5, BORCS8,
CYFIP1, TTYH3, TLE3, PCOLCE-AS1, FZD9, PIERCE1, NAMPT, METTL23, NAA15, ANAPC13, PDE2A, AP002433.1, MAGI1, ERO1B, MTSS2, UTP3, HMGA1, SUN1, TK1, ALDH1L1, VPS50, CUL1, ATP13A3, SPHK1, CUTA,
GPC2, DUSP15, ENSG00000274760, ENSG00000279368, NRIP3, ENSG00000230124, DRC9, LINC01970, KDM7A, MTRR, POLR3E, LIMD1, ENSG00000257622, MIR142HG, NFAT5, TAF5L, ENSG00000260742, NEDD1, RNF227, ANKRD31, SCUBE1-AS1, RPA1, REX1BD, MID1IP1, POFUT2,
FBXL13, C1QBP, BCL7B, RFFL, NUP50-DT, PNPLA2, AC022784.3, RTF1, ARHGAP23, FBRS, ENSG00000274086, MIR3154, SNORA21, TCEAL8, SEC24A, TNIP1, LAP3, RAB39A, SLC37A4, NXF1, PLPP2, STK4-DT, DIS3L-AS1, UNC13D, ENSG00000256861,
AL161668.1, EPC1-AS1, ADCK1, KLK8, DENND2A, AC104184.1, VPS35, NCOA1, SGTB, CHAF1B, AUTS2, ENSG00000273049, MCM2, AHCYL2, FAM174C, STAG2, UBXN6, HCRTR1, MTHFD1, SNRPF-DT, IMPDH1, CUL5, RAC2, AL158211.3, FNIP2,
FLCN, ANK1, SPEG, ENSG00000271099, PLCB2, CAPN10, CATSPERD, FAM86C1P, UPF2, KIAA1191, CCT6B, PSTK, KRTAP5-7, VKORC1, RNH1, RHOBTB1, NGEF, C11orf21, ENSG00000267099, ADAM11, RAB26, BAZ2B, SLC26A11, RASGRP4, ASAP3,
MVK, ENSG00000262420, UNC93B1, TENT5B, YBX1, RTBDN-AS1, CERS6, SLC48A1, AL022157.1, IGLV3-21, PIEZO1, MYO3A, CABP1-DT, ENSG00000248993, CDK7, PFN1, BNIP3L, LINC01511, VOPP1, ALDH5A1, ST7-OT4, ZNF3, PIP5K1A, XRCC4, LINC02259,
ACTMAP, CCDC163, MAN1A1, LOXL3, JRK, BIRC6, GOLIM4, TTI1, LGALS8, MIR4323, SGSH, FYRD1, TXNRD2, ENSG00000258881, KDM4C, CDH15, RNU4-67P, TLK2, ENKUR, MUC1, AC233992.1, MYRF, SEMA4C, GPR146, CACYBP,
INPP5A, PIP4P1, MAP3K9, GLYR1, CD63-AS1, SLC30A8, PPP1R12B, MIR6821, FOXRED2, TPRA1, HNRNPH1, PRKACA, DST, AC074032.1, ZNF574, ENSG00000230084, FAM50A, RNU6-1055P, QSOX1, HACE1, MIR4690, ARMH1, CROCCP3, CCDC34, MIR200A,
AP001160.2, ENSG00000233825, RAD21L1, ENSG00000232504, BID, IRS1, GINS2, RBM19, ENSG00000254692, RIPOR3, SLC6A6, ENKD1, TMEM134, ESF1, MLC1, SUB1, NKTR, SLF2, APLP2, ALDOC, CDHR2, PTDSS1, KPNB1, RRP15, UQCC5,
SLC41A1, AL139099.4, MCCC1, TFEB, LOC100422399, UHRF1, IPO7, SNRPA, ZNF397
